Organism: Mus musculus
Source: MSigDB 2026.2.Mm, GO biological process

Members (1032):
4933434E20Rik, Aak1, Abca1, Abca13, Abca2, Abca7, Abcc1, Abcc9, Abl1, Abl2, Abr, Acacb, Ace, Ace2, Ache, Ackr3, Acsl1, Acsl3, Acsl5, Acsl6, Actb, Actg1, Actn4, Add1, Adgrb1,
Adipoq, Adipor2, Adm, Adrb1, Adrb2, Ager, Agt, Agtr1a, Ahi1, Ahsg, Aif1, Akap5, Akt1, Akt2, Alms1, Alox15, Amn, Amph, Ang, Ang2, Ang4, Ang5, Angpt1, Ank2, Ank3,
Ankfy1, Ankrd13a, Ankrd13b, Ankrd13d, Ano6, Anxa1, Anxa11, Anxa2, Anxa3, Ap1b1, Ap1g1, Ap2a1, Ap2a2, Ap2b1, Ap2m1, Ap2s1, Ap3b2, Ap3d1, Ap3m1, Ap3m2, Ap3s1, Ap3s2, Ap4b1, Apela, Apln,
Aplnr, Apoa1, Apoa2, Apoc1, Apoc2, Apoc3, Apoe, App, Appl1, Appl2, Aqp8, Arap1, Arc, Arf1, Arf6, Arfgap1, Arfgap3, Arg1, Arg2, Arhgap12, Arhgap21, Arhgap25, Arhgap27, Arhgef11, Arhgef37,
Arl6ip1, Arl6ip5, Arl8b, Arpc3, Arr3, Arrb1, Arrb2, Asgr1, Asic5, Aspscr1, Atad1, Atg3, Atg5, Atg7, Atp12a, Atp1a1, Atp1a2, Atp1a3, Atp1a4, Atp1b1, Atp1b2, Atp1b3, Atp4a, Atp4b, Atp5f1b,
Atp6v1h, Atp8a1, Atp9a, Atp9b, Atxn2, AU040320, Axl, B2m, BC051665, Bcl2l1, Bcr, Becn1, Bicd1, Bin1, Bin2, Bin3, Bltp1, Bmp2k, Btbd8, Btbd9, Btk, C1qtnf12, C1qtnf2, C1ra, C1rb,
C1s1, C1s2, C2, C2cd5, C3, C4bp, C9orf72, Cacfd1, Cacna1a, Cacna1b, Cacna1c, Cacna1d, Cacna1e, Cacna1f, Cacna1s, Calca, Calcrl, Calm1, Calm2, Calm3, Calr, Caly, Camk1d, Canx, Cap1,
Capn10, Capn2, Carmil1, Cartpt, Cav1, Cav2, Cav3, Cbl, Cblb, Cbll1, Ccdc158, Ccdc32, Ccl19, Ccl2, Ccl21a, Ccr2, Ccr7, Cd14, Cd151, Cd177, Cd209b, Cd209d, Cd22, Cd24a, Cd2ap,
Cd300a, Cd300lf, Cd302, Cd36, Cd44, Cd47, Cd5l, Cd63, Cd81, Cd9, Cdc42, Cdh13, Cdk5, Ceacam1, Ceacam10, Ceacam11, Ceacam12, Ceacam13, Ceacam14, Ceacam2, Cebpe, Cers1, Cfh, Cfp, Chrna7,
Ckap5, Clcn2, Clcn3, Clcn5, Clec7a, Clec9a, Clip3, Cln3, Cln8, Clta, Cltb, Cltc, Cltrn, Clu, Cnga3, Cnn2, Cntn2, Colec10, Colec11, Colec12, Coro1a, Coro1c, Crebl2, Creg1, Cryba1,
Csk, Ctbp1, Cts3, Cts8, Ctsj, Ctsm, Cttn, Cubn, Cxadr, Cxcl16, Cxcr1, Cxcr2, Cyba, Dab2, Dcx, Dennd1a, Dennd1b, Dennd1c, Dgkd, Dgkq, Dhrs7c, Diaph1, Dkk1, Dlg1, Dlg4,
Dll1, Dmbt1, Dnajc6, Dnase2a, Dnm1, Dnm1l, Dnm2, Dnm3, Dock2, Dpysl2, Drd1, Drd2, Drd3, Drd4, Dtnbp1, Dysf, Eea1, Eef2k, Efnb2, Egf, Ehd1, Ehd2, Ehd3, Ehd4, Eif2ak1,
Elane, Elmo1, Enpp1, Enthd1, Entrep1, Epha3, Epn1, Epn2, Epn3, Eprs1, Eps15, Eps15l1, Eqtn, Erbb3, Erbb4, Erfe, Esr1, Ezr, F2rl1, Fabp1, Fabp3, Fcer1g, Fcer2a, Fcgr1, Fcgr2b,
Fcgr3, Fcgr4, Fcho1, Fcho2, Fchsd2, Fcmr, Fcnb, Fev, Fgf15, Fgf21, Fgr, Flot1, Fmr1, Fnbp1, Fnbp1l, Foxo3, Fpr2, Fpr3, Fyn, Gak, Gas6, Gas7, Gata2, Gdnf, Gfap,
Ghr, Ghrl, Ghsr, Gnas, Gpc3, Gpm6b, Gpr107, Gpr18, Grb10, Grb2, Grem1, Gria1, Gria2, Grip1, Grk2, Grk3, Grk4, Grm1, Grm6, Grn, Gsg1l, Gsk3a, Gsn, Gulp1, Gzmk,
H1f1, Hamp, Hamp2, Hap1, Havcr1, Hck, Hcn2, Hcn4, Hfe, Hgs, Hip1, Hip1r, Hk2, Hmgb1, Hmmr, Hnf1a, Hpca, Hpse, Hras, Hspa8, Hspg2, Icam4, Icam5, Ifitm3, Ifng,
Igf1, Ighe, Ighg1, Ighg2b, Ighg2c, Ighg3, Ighm, Il10ra, Il15, Il15ra, Il2rb, Il2rg, Il4, Inpp5f, Inppl1, Ins1, Ins2, Insr, Iqsec1, Iqsec2, Iqsec3, Irf8, Irs1, Irs2, Iscu,
Itch, Itga2, Itga4, Itgam, Itgav, Itgax, Itgb1, Itgb2, Itgb2l, Itgb3, Itln1, Itsn1, Itsn2, Jmjd6, Josd1, Kcnc3, Kcnd3, Kcne2, Kcnh2, Kcnj1, Kcnj10, Kcnj11, Kcnj12, Kcnj13, Kcnj14,
Kcnj15, Kcnj16, Kcnj2, Kcnj3, Kcnj4, Kcnj5, Kcnj6, Kcnj8, Kcnj9, Kcnk5, Kcnk9, Kcnn4, Kcnq1, Kcnq2, Kcnq3, Kif3a, Klf15, Knl1, Lbp, Lcn2, Ldlr, Ldlrad3, Ldlrap1, Lep, Lepr,
Letmd1, Lgals3, Lipa, Lman2, Lmbr1l, Lmbrd1, Lpar1, Lrp1, Lrp2, Lrp6, Lrp8, Lrpap1, Lrrc8a, Lrrc8b, Lrrc8c, Lrrc8e, Lrrk2, Lrrtm1, Lrrtm2, Lrsam1, Ly75, Lyar, Lypd10, Lypd11, Lyve1,
Magi2, Mamdc4, Mapk1, Mapk14, Mapk3, Mapkapk2, Mapkapk3, Marco, Masp1, Masp2, Mbl1, Mbl2, Mctp1, Mdm2, Mef2a, Megf10, Mertk, Mesd, Mex3b, Mff, Mfge8, Mfn2, Mfsd4b5, Mib1, Mib2,
Micall1, Mkln1, Mlc1, Mrc1, Mrc2, Ms4a1, Msr1, Mst1r, Mtmr2, Myc, Myd88, Myh9, Mylk, Myo15a, Myo18a, Myo19, Myo1a, Myo1b, Myo1c, Myo1d, Myo1e, Myo1f, Myo1g, Myo1h, Myo5a,
Myo5b, Myo5c, Myo6, Myo7a, Myo7b, Nalf1, Nalf2, Napb, Nat8l, Ncdn, Ncf2, Ncf4, Nckap1l, Nckipsd, Ncl, Ndp, Necab2, Necap1, Necap2, Nedd4, Nedd4l, Neu3, Neurl1b, Neurl3, Nfe2l2,
Nfix, Nherf1, Nlgn1, Nlgn3, Noc4l, Nod2, Nos1, Nos2, Npc1, Nr1h2, Nr1h3, Nrg1, Nsf, Ntf3, Ntsr1, Numb, Ocln, Oga, Ophn1, Opn3, Osbpl8, Ostn, P2rx1, P2rx5, P2rx7,
P2ry6, Pacsin1, Pacsin2, Pacsin3, Pard3, Park7, Pawr, Pcsk9, Pdzk1ip1, Pea15a, Pear1, Pecam1, Per2, Picalm, Pick1, Pid1, Pik3c2a, Pik3c3, Pikfyve, Pip4p2, Pip5k1c, Pla2g5, Pla2r1, Plcg2, Pld2,
Pld4, Plk2, Pllp, Plscr1, Plxnb2, Pot1b, Pou4f2, Pparg, Ppp3ca, Ppp3cb, Ppp3cc, Ppp3r1, Ppp3r2, Ppt1, Prcd, Prkaca, Prkca, Prkcd, Prkcg, Prkci, Prkn, Prnp, Prom2, Pros1, Prtn3,
Psen1, Pten, Ptger3, Pth, Ptk2, Ptpn1, Ptpn11, Ptpn5, Ptprc, Ptprj, Ptx3, Pycard, Rab11fip2, Rab11fip5, Rab14, Rab1a, Rab20, Rab21, Rab22a, Rab27a, Rab27b, Rab31, Rab34, Rab39, Rab3b,
Rab4a, Rab4b, Rab5a, Rab5b, Rab5c, Rab7, Rab7b, Rab9, Rab9b, Rabep1, Rabep2, Rabgef1, Rac1, Rack1, Rala, Ralb, Ralbp1, Ramp1, Ramp2, Ramp3, Rap1a, Rap1gap, Rapgef1, Rapgef3, Rara,
Rasa1, Rbp4, Repin1, Reps1, Reps2, Rgs2, Rgs4, Rhoj, Rhoq, Rhou, Rhov, Rin3, Rinl, Rit2, Rnasek, Rnasel, Rnf216, Rnf220, Rnf34, Rock1, Rps6kb1, Rspo1, Rtn2, Rubcn, Rufy1,
Sag, Scamp1, Scamp5, Scara5, Scarb1, Scarb2, Scn5a, Scnn1a, Scnn1b, Scnn1g, Scrib, Scyl2, Sdc1, Sdcbp, Sele, Septin2, Septin7, Serpine1, Sesn2, Sfrp4, Sftpa1, Sftpd, Sgcb, Sgip1, Sgsm3,
Sh2b2, Sh3bp1, Sh3gl1, Sh3gl2, Sh3gl3, Sh3glb1, Sh3glb2, Sh3kbp1, Shh, Shoc2, Siglec1, Siglece, Siglecf, Siglech, Sirpa, Sirpb1a, Sirpb1b, Sirpb1c, Sirt2, Sirt6, Slc11a1, Slc11a2, Slc12a2, Slc12a6, Slc12a7,
Slc15a1, Slc15a2, Slc15a3, Slc15a4, Slc16a2, Slc17a6, Slc17a7, Slc17a8, Slc18a1, Slc18a2, Slc18a3, Slc18b1, Slc19a1, Slc1a1, Slc1a2, Slc1a3, Slc1a4, Slc1a5, Slc1a6, Slc1a7, Slc22a1, Slc22a2, Slc22a3, Slc22a4, Slc24a2,
Slc24a4, Slc25a27, Slc27a1, Slc27a2, Slc27a4, Slc27a5, Slc27a6, Slc28a1, Slc29a1, Slc29a2, Slc29a4, Slc2a1, Slc2a10, Slc2a2, Slc2a3, Slc2a4, Slc2a5, Slc2a7, Slc2a9, Slc30a1, Slc30a5, Slc30a8, Slc31a1, Slc34a1, Slc36a1,
Slc36a2, Slc38a1, Slc38a2, Slc38a3, Slc38a4, Slc38a5, Slc39a1, Slc39a10, Slc39a11, Slc39a12, Slc39a14, Slc39a2, Slc39a3, Slc39a4, Slc39a5, Slc39a6, Slc39a8, Slc3a2, Slc43a1, Slc43a2, Slc46a1, Slc46a2, Slc47a1, Slc48a1, Slc5a1,
Slc5a2, Slc5a4a, Slc5a4b, Slc5a6, Slc6a1, Slc6a11, Slc6a13, Slc6a14, Slc6a19, Slc6a2, Slc6a20a, Slc6a20b, Slc6a3, Slc6a4, Slc6a5, Slc6a6, Slc6a7, Slc6a9, Slc7a1, Slc7a11, Slc7a2, Slc7a3, Slc7a4, Slc7a5, Slc7a6,
Slc7a7, Slc7a8, Slc8a1, Slc8a2, Slc8a3, Slc9a1, Slc9a2, Slc9a3, Slc9a4, Slc9a5, Slc9a6, Slc9a7, Slc9a9, Slc9b2, Slc9c1, Slco1b2, Slitrk1, Smap1, Smpd1, Snap25, Snap91, Snca, Sncb, Sncg, Snph,
Snx1, Snx10, Snx12, Snx17, Snx18, Snx3, Snx33, Snx5, Snx9, Sod1, Sorbs1, Sorl1, Sort1, Spg11, Sphk1, Spon2, Spx, Src, Srpx, Stab1, Stab2, Stap1, Stat3, Steap2, Steap3,
Steap4, Stk39, Ston1, Ston2, Stra6l, Stx1a, Stx1b, Stxbp3, Susd4, Syk, Syne1, Syngr3, Synj1, Synj2, Synj2bp, Syp, Syt1, Syt11, Syt17, Syt4, Syt7, Tafa4, Tamalin, Tbc1d24, Tbc1d2b,
Tbc1d5, Tert, Tfr2, Tfrc, Tgfb1, Tgfbr2, Tgm2, Thbs1, Ticam2, Timd2, Timd4, Timd5, Timd6, Tlr2, Tlr4, Tm9sf4, Tmem108, Tmem175, Tmub1, Tnf, Tnk2, Tor1a, Tpcn2, Trarg1, Trem2,
Treml4, Trex1, Trf, Trpm1, Trpm2, Trpm4, Trpv1, Trpv2, Trpv3, Trpv4, Trpv5, Trpv6, Tsc1, Tsc2, Tsg101, Tspan7, Tspo2, Tub, Tulp1, Tusc2, Tyro3, Tyrobp, Ube3a, Ubqln2, Ulk1,
Unc119, Unc13d, Upk3b, Ush1g, Usp46, Vac14, Vamp2, Vamp4, Vamp8, Vav1, Vegfa, Vldlr, Vps28, Vtn, Wasf1, Wasf2, Washc5, Wasl, Wdr54, Wdr72, Wnk1, Wnk2, Wnk3, Wnk4, Wnt3a,
Wnt5a, Xkr4, Xkr6, Xkr7, Xkr8, Zdhhc7, Zp3r

Set: GOBP_IMPORT_INTO_CELL
import into cell
Exact source: GO:0098657
